GO term: single-stranded DNA-dependent ATP-dependent DNA helicase complex
Species: Candida albicans SC5314
Database: Gene Ontology annotations
Description: A protein complex that possesses single-stranded DNA-dependent DNA helicase activity.
Identifier: GO:0017117
Synonyms: ssDNA-dependent ATP-dependent DNA helicase complex
Parent terms: is a DNA helicase complex
Aspect: cellular component
Evidence codes: IEA electronic annotation

Genes annotated directly (1):
- SKP1 (SCF ubiquitin ligase subunit): part of, IEA
